Organism: Xenopus tropicalis
Source: Gene Ontology annotations
Aspect: molecular function
Evidence codes: IBA biological aspect of ancestor; IEA electronic annotation

Genes annotated directly (2):
- enpp4 (ectonucleotide pyrophosphatase/phosphodiesterase 4): enables, IEA; IBA
- fhit (fragile histidine triad): enables, IEA; IBA

GO term: bis(5'-adenosyl)-triphosphatase activity
Catalysis of the reaction: P(1),P(3)-bis(5'-adenosyl) triphosphate + H2O = ADP + AMP + 2 H+.
Identifier: GO:0047710
Parent terms: is a pyrophosphatase activity
